Organism: Danio rerio
Source: FishEnrichr library GO Biological Process GeneRIF
Set type: genes linked to the term through PubMed papers that mention both

Genes (10):
- rac1a (Rac family small GTPase 1a)
- nqo1 (NAD(P)H dehydrogenase, quinone 1)
- prmt6 (protein arginine methyltransferase 6)
- ror2 (receptor tyrosine kinase-like orphan receptor 2)
- cdkn1ca (cyclin dependent kinase inhibitor 1Ca)
- gadd45aa (growth arrest and DNA damage inducible alpha a)
- sfrp2 (secreted frizzled-related protein 2)
- nfe2l2a (nfe2 like bZIP transcription factor 2a)
- shha (sonic hedgehog signaling molecule a)
- fzd7a (frizzled class receptor 7a)

Gene list: activation of JUN kinase activity (GO:0007257)
